microRNA set: NONMMUG010852
Species: Mus musculus
Database: miEAA, NPInter precursor

microRNAs (2):
- mmu-mir-200b
- mmu-mir-494
